Organism: Macaca mulatta
Source: Gene Ontology annotations
Aspect: biological process
Evidence codes: IBA biological aspect of ancestor; IEA electronic annotation

Genes annotated directly (4):
- AKR1D1 (aldo-keto reductase family 1 member D1): involved in, IEA
- CYP7A1 (cytochrome P450 family 7 subfamily A member 1): involved in, IEA
- CYP46A1 (cytochrome P450 family 46 subfamily A member 1): involved in, IEA; IBA
- CYP27A1 (cytochrome P450 family 27 subfamily A member 1): involved in, IEA

GO term: cholesterol catabolic process
The chemical reactions and pathways resulting in the breakdown of cholesterol, cholest-5-en-3 beta-ol, the principal sterol of vertebrates and the precursor of many steroids, including bile acids and steroid hormones.
Identifier: GO:0006707
Synonyms: cholesterol breakdown; cholesterol catabolism; cholesterol degradation
Parent terms: is a cholesterol metabolic process; is a sterol catabolic process; is a alcohol catabolic process
